Organism: Homo sapiens
Source: DisGeNET, all sources
Class: Disease or Syndrome

Score 0.3 or more (3):
COL2A1, TRPV4, POMC

Score below 0.1, mostly text-mined (71):
- VEGFA (vascular endothelial growth factor A)
- ABCB1 (ATP binding cassette subfamily B member 1)
- BMP2 (bone morphogenetic protein 2)
- FGF2 (fibroblast growth factor 2)
- PPARG (peroxisome proliferator activated receptor gamma)
- APOA1 (apolipoprotein A1)
- APOB (apolipoprotein B)
- CASP3 (caspase 3)
- FGF13 (fibroblast growth factor 13)
- PIK3CA (phosphatidylinositol-4,5-bisphosphate 3-kinase catalytic subunit alpha)
- PIK3CB (phosphatidylinositol-4,5-bisphosphate 3-kinase catalytic subunit beta)
- PIK3CD (phosphatidylinositol-4,5-bisphosphate 3-kinase catalytic subunit delta)
- PIK3CG (phosphatidylinositol-4,5-bisphosphate 3-kinase catalytic subunit gamma)
- PON1 (paraoxonase 1)
- STAT1 (signal transducer and activator of transcription 1)
- TNF (tumor necrosis factor)
- TBC1D9 (TBC1 domain family member 9)
- AKT1 (AKT serine/threonine kinase 1)
- BCL2 (BCL2 apoptosis regulator)
- BGLAP (bone gamma-carboxyglutamate protein)
- BMP6 (bone morphogenetic protein 6)
- CYP1A2 (cytochrome P450 family 1 subfamily A member 2)
- FABP4 (fatty acid binding protein 4)
- FN1 (fibronectin 1)
- NR3C1 (nuclear receptor subfamily 3 group C member 1)
- HIF1A (hypoxia inducible factor 1 subunit alpha)
- HLA-DRB1 (major histocompatibility complex, class II, DR beta 1)
- HSD11B2 (hydroxysteroid 11-beta dehydrogenase 2)
- IGFBP3 (insulin like growth factor binding protein 3)
- IL9 (interleukin 9)
- LDLR (low density lipoprotein receptor)
- SMAD7 (SMAD family member 7)
- MMP3 (matrix metallopeptidase 3)
- NOS3 (nitric oxide synthase 3)
- TNFRSF11B (TNF receptor superfamily member 11b)
- SERPINE1 (serpin family E member 1)
- PLAT (plasminogen activator, tissue type)
- PTH1R (parathyroid hormone 1 receptor)
- RELA (RELA proto-oncogene, NF-kB subunit)
- SOAT1 (sterol O-acyltransferase 1)
- SREBF2 (sterol regulatory element binding transcription factor 2)
- SYT1 (synaptotagmin 1)
- TBP (TATA-box binding protein)
- TGM2 (transglutaminase 2)
- VDR (vitamin D receptor)
- BECN1 (beclin 1)
- ADIPOQ (adiponectin, C1Q and collagen domain containing)
- NUDT6 (nudix hydrolase 6)
- ADAMTS7 (ADAM metallopeptidase with thrombospondin type 1 motif 7)
- DKK1 (dickkopf Wnt signaling pathway inhibitor 1)
- IL22 (interleukin 22)
- RETN (resistin)
- SEMA6A (semaphorin 6A)
- IL21 (interleukin 21)
- GORASP1 (golgi reassembly stacking protein 1)
- WNK1 (WNK lysine deficient protein kinase 1)
- PPP1R2C (PPP1R2 family member C)
- IL33 (interleukin 33)
- APOA5 (apolipoprotein A5)
- IL23R (interleukin 23 receptor)
- MALAT1 (metastasis associated lung adenocarcinoma transcript 1)
- MIR132 (microRNA 132)
- MIR145 (microRNA 145)
- MIR17 (microRNA 17)
- MIR206 (microRNA 206)
- MIR214 (microRNA 214)
- MIR320A (microRNA 320a)
- MIR34A (microRNA 34a)
- MIR335 (microRNA 335)
- HOTAIR (HOX transcript antisense RNA)
- MIR708 (microRNA 708)

Disease: Avascular Necrosis of Femur Head
UMLS: C0410480
